BMP2-WNT4-FOXO1 Pathway in Human Primary Endometrial Stromal Cell Differentiation
Homo sapiens, miEAA, miRPathDB WikiPathways mature

microRNAs (18):
hsa-miR-34c-3p hsa-miR-34a-3p hsa-miR-3177-5p hsa-miR-214-3p hsa-miR-9-5p hsa-miR-106b-5p hsa-miR-135b-5p hsa-miR-3688-5p hsa-miR-135a-5p hsa-miR-222-3p hsa-miR-106b-3p hsa-miR-504-5p hsa-miR-200c-3p hsa-miR-30a-3p hsa-miR-675-3p hsa-miR-27a-3p hsa-miR-155-5p hsa-miR-370-3p
